Gene set: trigeminal nerve disease
Species: Homo sapiens
Database: Harmonizome dataset DISEASES Text-mining Gene-Disease Association Evidence Scores
Set type: disease
Association: gene-disease associations from automated text-mining of biomedical literature
Measurement: association by text-mining

Genes (78):
- MBD1 (methyl-CpG binding domain protein 1)
- BNIPL (BCL2 interacting protein like)
- CRLF1 (cytokine receptor like factor 1)
- JMJD6 (jumonji domain containing 6, arginine demethylase and lysine hydroxylase)
- PGRMC1 (progesterone receptor membrane component 1)
- IFT122 (intraflagellar transport 122)
- TAC1 (tachykinin precursor 1)
- CALCA (calcitonin related polypeptide alpha)
- PCLO (piccolo presynaptic cytomatrix protein)
- GABBR1 (gamma-aminobutyric acid type B receptor subunit 1)
- CYREN (cell cycle regulator of NHEJ)
- PDE9A (phosphodiesterase 9A)
- NPS (neuropeptide S)
- CADM1 (cell adhesion molecule 1)
- POMC (proopiomelanocortin)
- PDE11A (phosphodiesterase 11A)
- EIF4G2 (eukaryotic translation initiation factor 4 gamma 2)
- TRPV1 (transient receptor potential cation channel subfamily V member 1)
- GPHN (gephyrin)
- PSMB4 (proteasome 20S subunit beta 4)
- CHAD (chondroadherin)
- ATF3 (activating transcription factor 3)
- PDE10A (phosphodiesterase 10A)
- TNNT1 (troponin T1, slow skeletal type)
- SATB2 (SATB homeobox 2)
- RHOA (ras homolog family member A)
- HVCN1 (hydrogen voltage gated channel 1)
- MSTN (myostatin)
- LONP1 (lon peptidase 1, mitochondrial)
- PTH1R (parathyroid hormone 1 receptor)
- EHF (ETS homologous factor)
- CD3D (CD3 delta subunit of T-cell receptor complex)
- ACOT13 (acyl-CoA thioesterase 13)
- VIPR1 (vasoactive intestinal peptide receptor 1)
- LRP5 (LDL receptor related protein 5)
- RBFOX3 (RNA binding fox-1 homolog 3)
- MRI1 (methylthioribose-1-phosphate isomerase 1)
- PTGDS (prostaglandin D2 synthase)
- BMP4 (bone morphogenetic protein 4)
- FOS (Fos proto-oncogene, AP-1 transcription factor subunit)
- POLI (DNA polymerase iota)
- TSKU (tsukushi, small leucine rich proteoglycan)
- NOVA2 (NOVA alternative splicing regulator 2)
- SETD1A (SET domain containing 1A, histone lysine methyltransferase)
- BMP2 (bone morphogenetic protein 2)
- SCNN1G (sodium channel epithelial 1 subunit gamma)
- GFAP (glial fibrillary acidic protein)
- WIPF2 (WAS/WASL interacting protein family member 2)
- IFNB1 (interferon beta 1)
- SLITRK1 (SLIT and NTRK like family member 1)
- MAPK14 (mitogen-activated protein kinase 14)
- SLC6A2 (solute carrier family 6 member 2)
- CNR1 (cannabinoid receptor 1)
- PORCN (porcupine O-acyltransferase)
- GYPC (glycophorin C (Gerbich blood group))
- FKBP4 (FKBP prolyl isomerase 4)
- IGLV2-8 (immunoglobulin lambda variable 2-8)
- PENK (proenkephalin)
- RBPJ (recombination signal binding protein for immunoglobulin kappa J region)
- NES (nestin)
- TCHH (trichohyalin)
- PTN (pleiotrophin)
- LUM (lumican)
- TTN (titin)
- KNG1 (kininogen 1)
- CD82 (CD82 molecule)
- SDF4 (stromal cell derived factor 4)
- CA1 (carbonic anhydrase 1)
- WDFY2 (WD repeat and FYVE domain containing 2)
- ATG5 (autophagy related 5)
- TACR1 (tachykinin receptor 1)
- SCN10A (sodium voltage-gated channel alpha subunit 10)
- NOTCH1 (notch receptor 1)
- LEP (leptin)
- HTR1A (5-hydroxytryptamine receptor 1A)
- TNS1 (tensin 1)
- GRIN2B (glutamate ionotropic receptor NMDA type subunit 2B)
- SST (somatostatin)
